SMYD3 (SET and MYND domain containing 3)
Homo sapiens, ChEA3 tissue library, endocrine glands

Content: genes co-expressed with the factor in samples of this tissue

Co-expressed genes (300):
SLC2A9, DNAAF3, UBA3, FAM114A2, ZNF572, TSPAN2, SLC29A3, BATF, LRRC43, GDAP1, CNTNAP3P5, VPS36, VDAC3, ACTR3, GLRA4, PRUNE1, C11orf21, LGALS12, MLLT10P1, SPIN2B, ATP2C1, MYRIP, SLC37A1, GNAZ, RP11-578F21.9,
PAPSS1, RBPMS2, TAF7L, GSAP, FAM81B, SPX, RUFY1, TRIP4, AKR1C7P, SELP, GSTM5, RP11-632K20.2, CD244, GP1BB, CTBP2P6, EFHC2, SAXO6, RP1-95L4.4, TUBAL3, SH2D2A, LY6G6F, RP11-151G12.2, PF4, CMAS, CLEC1B,
P2RX1, GP9, SLC22A16, TREML1, RGS18, PPBP, TUBB1, OR14L1, CMTM5, GP1BA, ACTR8, INKA1, NAT8B, ITGA2B, RP5-1055C14.6, SPDYE4, PROK2, LINC02694, TM6SF1, CRYGD, DDX11L10, RP11-452J6.2, RP11-707G14.8, TREML4, RP11-122L4.2,
RP4-620F22.3, PLEK, RGS6, RP11-798K23.5, RP11-208C17.4, BPIFB3, CGB3, SDHAF3, TRGV6, SLC35D3, RP11-747H12.5, NT5C3A, PDLIM1P1, CD40LG, DDX6P2, CMTM6, PTCRA, MYL12BP3, ZNF229, RP11-249L21.4, RP11-58H15.3, TRAV8-5, CRYGEP, BANK1, BIN2P1,
FXYD6P1, RAB33A, RP11-589F5.4, RSU1P1, RP11-690C23.3, GET1, ST13P6, PRUNE1P1, TRBV7-3, MPIG6B, NCR3, RAP1BP3, RAP1B, FAM86GP, TBXAS1, LEFTY1, RAP1BP1, PPBPP2, ACTBP12, NAT8, CRYGFP, RP11-402P6.15, CD9, GLYATL1P1, SPDYC,
HNRNPA1P28, AC004837.3, UBE2V1P1, RP11-142C4.5, RPL7P4, SNRPGP3, BRIX1P1, LY6G6D, PF4V1, DYNLT5, VAMP4, RP1-97D16.1, DHX40, MROH5, DAMA-236L13.19, NHP2P2, WDR1, FAR2, RSU1, GYS2, KIFAP3, ACTP1, XPNPEP1, TRBV7-4, KIF2A,
PARD6A, CLIC4P3, TSPAN32, GSTM2P1, LYPLA1P3, RPL35AP15, FERMT3, RP11-347C12.8, TOB2P1, BIN2, SLC25A12, VDAC1P5, PROS2P, RP11-467M13.2, RP11-680G24.1, TRBV8-2, MYL12A, C8orf48, RP11-421K23.1, NT5C3AP1, ANKRD26P1, CTD-2244C20.1, CCNHP1, RP11-435I10.3, CFAP45,
TRIM40, PSMC1P12, RP11-690C23.5, SLC35A1, MFNG, SAMD14, ANKDD1B, RP11-320A16.1, PDLIM1, APOBEC3H, SCFD2, KCNQ4, C9orf43, RP11-139G7.1, RMDN3, RP11-632K21.3, BIN2P2, CBX3P3, SLC25A3P2, PSMA6P2, SLFN14, RRM2P3, IFNB1, LDHAP1, AC097523.3,
KALRN, SLC25A5P7, AC006033.22, RP5-1132H15.2, RPL10P14, SUCLA2P1, DDX11L9, TXNP4, PIGO, RAP1BP2, CRYZ, RP11-344P13.3, ARMC3, DCLRE1A, RHEBP2, CYP2F2P, CTD-2345M20.2, RP11-478H16.1, RPL30P15, PSMB7P1, PSMA6, LIMS1, ENC1, PTPRN2, NUB1,
POT1, RPL6P21, SEPHS2P1, IMPACT, PSTPIP2, RAB27B, LGALSL, TRIM8, DNM1L, VRK2, RP11-1074O12.1, SLC24A3, DYTN, C7orf57, HMGN1P37, CLCN4, PGBDF, CTSG, RP11-115D7.3, RP11-346M5.1, RP13-258O15.1, GABRA5, CTD-2158P22.4, IFITM9P, RHCE,
PPCDC, PCYOX1L, SCFD1, CHRNB1, ABHD4, RPL12P6, CSDE1, RBPMS2P1, CYREN, BTK, ALG6, ANGPT1, MPL, CNST, ZNF252P, RP11-561N12.1, MRPL48P1, RP1-261D10.1, NMNAT2, STAT4, BIVM-ERCC5, EAF2, HERC6, TTLL1, ERP44,
ATP5MF-PTCD1, CD1D, CTD-2514C3.1, MRPS16P2, TNF, RP11-274J2.1, ABHD17AP5, BLVRA, VPS35P1, FMR1NB, XCL2, RP11-368M16.6, RSPO2, RP4-560B9.4, RP11-486O13.5, RP11-536C10.13, HTR2A, IFT46, ILK, CCDC68, AFAP1L2, RBM45, IL6STP1, VTI1BP2, TPM3P4
